16-hydroxypalmitate dehydrogenase activity
Rattus norvegicus, Gene Ontology annotations

Catalysis of the reaction: 16-hydroxypalmitate + NADP = H+ + 16-oxo-palmitate + NADPH.

Identifier: GO:0103002
Parent terms: is a oxidoreductase activity, acting on the CH-OH group of donors, NAD or NADP as acceptor
Aspect: molecular function
Evidence codes: ISO sequence orthology

Genes annotated directly (1):
- Cyp4a1 (cytochrome P450, family 4, subfamily a, polypeptide 1): enables, ISO
